Organism: Homo sapiens
Source: SynGO expert annotations, shown on human orthologs

Genes annotated directly (7):
- CACNA1B (calcium voltage-gated channel subunit alpha1 B): (Intact tissue, Antagonist / agonist, Field recordings) PMID 7832825
- ERC1 (ELKS/RAB6-interacting/CAST family member 1): (Cultured neurons, Genetic transformation, Confocal, Wide-field fluorescence, Whole-cell patch clamp) PMID 25209271
- ERC2 (ELKS/RAB6-interacting/CAST family member 2): (Cultured neurons, Genetic transformation, Confocal, Wide-field fluorescence, Whole-cell patch clamp) PMID 25209271
- PRRT2 (proline rich transmembrane protein 2): (Cultured neurons, RNAi / shRNA, Over-expression, Whole-cell patch clamp, Electrophysiology, IP + WB/MSMS) PMID 27052163
- RIMBP2 (RIMS binding protein 2): (Cultured neurons, Genetic transformation, Antibody, Super resolution, Optical physiology) PMID 27671655
- RIMS1 (regulating synaptic membrane exocytosis 1): (Cultured neurons, Genetic transformation, Confocal, Whole-cell patch clamp) PMID 21241895
- RIMS2 (regulating synaptic membrane exocytosis 2): (Cultured neurons, Genetic transformation, Confocal, Whole-cell patch clamp) PMID 21241895

Synaptic term: regulation of calcium-dependent activation of synaptic vesicle fusion
Identifier: GO:0150037
Parent terms: under calcium-dependent activation of synaptic vesicle fusion
